Organism: Mus musculus
Source: miEAA, GO Annotations indirect mature

microRNAs (7):
- mmu-miR-431-5p
- mmu-miR-677-5p
- mmu-miR-1933-3p
- mmu-miR-324-3p
- mmu-miR-669e-5p
- mmu-miR-3074-2-3p
- mmu-miR-706

microRNA set: specification of segmental identity, maxillary segment (GO:0007382)
